GFs/TNF -> Ion Channels
Homo sapiens, Enrichr library Elsevier Pathway Collection

Set type: genes taking part in a curated pathway
Resource: http://www.transgene.ru/disease-pathways/

Genes (35):
- ANXA2 (annexin A2)
- APP (amyloid beta precursor protein)
- ARTN (artemin)
- BDNF (brain derived neurotrophic factor)
- CAMK2A (calcium/calmodulin dependent protein kinase II alpha)
- GDNF (glial cell derived neurotrophic factor)
- GFRA1 (GDNF family receptor alpha 1)
- IRS1 (insulin receptor substrate 1)
- IRS2 (insulin receptor substrate 2)
- ITPR1 (inositol 1,4,5-trisphosphate receptor type 1)
- MAP2K3 (mitogen-activated protein kinase kinase 3)
- MAP2K5 (mitogen-activated protein kinase kinase 5)
- MAP2K6 (mitogen-activated protein kinase kinase 6)
- MAP3K3 (mitogen-activated protein kinase kinase kinase 3)
- MAP3K5 (mitogen-activated protein kinase kinase kinase 5)
- MAPK14 (mitogen-activated protein kinase 14)
- MAPK7 (mitogen-activated protein kinase 7)
- NGF (nerve growth factor)
- NGFR (nerve growth factor receptor)
- NTF3 (neurotrophin 3)
- NTRK1 (neurotrophic receptor tyrosine kinase 1)
- NTRK2 (neurotrophic receptor tyrosine kinase 2)
- PDPK1 (3-phosphoinositide dependent protein kinase 1)
- PLCG1 (phospholipase C gamma 1)
- RAC1 (Rac family small GTPase 1)
- RET (ret proto-oncogene)
- SCN10A (sodium voltage-gated channel alpha subunit 10)
- SRC (SRC proto-oncogene, non-receptor tyrosine kinase)
- TNF (tumor necrosis factor)
- TNFRSF1B (TNF receptor superfamily member 1B)
- TRADD (TNFRSF1A associated via death domain)
- TRAF2 (TNF receptor associated factor 2)
- TRAF6 (TNF receptor associated factor 6)
- TRPV1 (transient receptor potential cation channel subfamily V member 1)
- VAV2 (vav guanine nucleotide exchange factor 2)
